Organism: Homo sapiens
Source: Enrichr library GO Biological Process 2026
Set type: genes annotated to a Gene Ontology biological process
Resource: http://www.geneontology.org/

Genes (74):
ADRA2C, NRCAM, CALR, DMD, HEYL, ECT2, TCF4, ADRA2B, DLL1, LTK, NEUROD2, LRRK2, NGF, YWHAG, SIN3A, ATOH1, BMP7, GDPD5, MMD, NEUROD1, HES1, TUNAR, NEUROG1, TIAM1, RMP64,
BMP2, MED1, SOX3, CASZ1, YWHAH, HOXD3, MEF2C, APP, CNTN4, ARHGEF2, ASCL1, REST, SOX11, DKK1, NBL1, MOSMO, HES5, CDK5R1, ZC4H2, CPNE1, TRIM32, CDK5RAP3, SIX3, TCF3, MMD2,
CDK5RAP2, BIN1, ROCK1, CDK5RAP1, FGFR1, BEND6, ZEB1, VWC2, ID2, SOX2, NREP, ALK, DISP3, RHOA, EIF2AK4, SIX1, KCTD11, IMPACT, NLGN1, RELN, DTX1, PCP4, NKX2-5, HEY1

Set: Regulation of Neuron Differentiation (GO:0045664)
